Depyrimidination
Homo sapiens, Harmonizome dataset Reactome Pathways 2024

The disruption of the bond between the sugar in the backbone and the C or T base, causing the base to be removed and leaving a depyrimidinated sugar. (Gene Ontology, GO_0045008)

Link: https://reactome.org/PathwayBrowser/#/R-HSA-73928
Set type: pathway
Association: protein-pathway associations from curated pathways
Measurement: association by literature curation

Genes (41):
H2BC3, H2AX, H2BC5, H2BC26, H2AC18, TERF2, H2AZ2, TDG, H2BC9, H2AB1, MBD4, H4C1, H2BC11, H2AC20, TERF1, H2BC15, H2BC13, H2AC7, H2AC4, H2BC12, ACD, H2BC1, H2AC14, H2BC14, NEIL3,
H2AJ, H3-4, H2BC17, TINF2, NTHL1, POT1, H2BC12L, H2BC4, NEIL2, SMUG1, OGG1, TERF2IP, H2BC21, UNG, NEIL1, H2AC6
